Organism: Homo sapiens
Source: Probes & Drugs

Targets (18):
- LEF: biochemical pActivity 4.7
- TP53 (tumor protein p53): biochemical pActivity 4.9
- KMT2A (lysine methyltransferase 2A): biochemical pActivity 4.6
- PHKA2 (phosphorylase kinase regulatory subunit alpha 2): biochemical pActivity 4.55
- MEN1 (menin 1): biochemical pActivity 4.6
- RORC (RAR related orphan receptor C): biochemical pActivity 4.82
- ALOX15 (arachidonate 15-lipoxygenase): biochemical pActivity 4.9
- SMN1 (survival of motor neuron 1, telomeric): biochemical pActivity 5.5
- MAPT (microtubule associated protein tau): biochemical pActivity 4.5
- NPC1 (NPC intracellular cholesterol transporter 1): biochemical pActivity 6.3
- NFKB1 (nuclear factor kappa B subunit 1): biochemical pActivity 6.19
- RAB9A (RAB9A, member RAS oncogene family): biochemical pActivity 6.15
- USP2 (ubiquitin specific peptidase 2): biochemical pActivity 4.6
- RELA (RELA proto-oncogene, NF-kB subunit): biochemical pActivity 6.19
- ALOX12 (arachidonate 12-lipoxygenase, 12S type): biochemical pActivity 4.85
- NFKB2 (nuclear factor kappa B subunit 2): biochemical pActivity 6.19
- FTL (ferritin light chain): biochemical pActivity 4.5
- LMNA (lamin A/C): biochemical pActivity 4.45

Compound: WAY-628980
